# megaloblastic anemia

Organism: Danio rerio
Source: Alliance of Genome Resources disease annotations
Evidence codes: IEA electronic annotation

A macrocytic anemia that is characterized by inhibition of DNA synthesis during red blood cell production.

Associated genes (6):
- tcn2 (transcobalamin II): implicated via orthology, IEA based on TCN2 (Hsa)
- slc19a1 (solute carrier family 19 member 1): implicated via orthology, IEA based on SLC19A1 (Hsa)
- slc19a2 (solute carrier family 19 member 2): implicated via orthology, IEA based on SLC19A2 (Hsa)
- dhfr (dihydrofolate reductase): implicated via orthology, IEA based on DHFR (Hsa)
- zgc:153031 (zgc:153031): implicated via orthology, IEA based on DHFR (Hsa)
- amn (amnion associated transmembrane protein): implicated via orthology, IEA based on AMN (Hsa)

Further genes annotated to more specific terms (4):
- slc19a3b (solute carrier family 19 member 3b)
- mthfd1b (methylenetetrahydrofolate dehydrogenase (NADP+ dependent) 1b)
- mtrr (5-methyltetrahydrofolate-homocysteine methyltransferase reductase)
- mthfd1a (methylenetetrahydrofolate dehydrogenase (NADP+ dependent) 1a, methenyltetrahydrofolate cyclohydrolase, formyltetrahydrofolate synthetase)

Identifier: DOID:13382
Synonyms: megaloblastic anaemia; megaloblastic anemias; recessive hereditary megaloblastic anaemia 1
Parent terms: is a macrocytic anemia
Child terms with annotated genes: combined immunodeficiency and megaloblastic anemia with or without hyperhomocysteinemia (2); thiamine-responsive megaloblastic anemia syndrome (3); Homocystinuria-Megaloblastic Anemia (1)
